Organism: Mus musculus
Source: Gene Ontology annotations
Aspect: cellular component
Evidence codes: IBA biological aspect of ancestor; IEA electronic annotation; ISO sequence orthology; ISS sequence or structural similarity

Genes annotated directly (2):
- Sesn2 (sestrin 2): part of, IEA; ISO PMID:31915252
- Wdr24 (WD repeat domain 24): part of, ISS; IBA; IEA; ISO

Genes annotated directly: colocalizes with, ISS; IEA; ISO (5):
Castor1, Castor2, Sesn1, Sesn3, Szt2

Genes annotated directly: part of, ISS; IEA; ISO (4):
Mios, Sec13, Seh1l, Wdr59

GO term: GATOR2 complex
A multiprotein subcomplex of the GATOR complex that regulates TORC1 signaling by interacting with the Rag GTPase. In human, this complex consists of WDR24, WDR59, MIOS, SEH1L, and SEC13. In S. cerevisiae, this complex is referred to as SEACAT and contains the Sea2p, Sea3p, Sea4p, Seh1p, Sec13p proteins.
Identifier: GO:0061700
Synonyms: SEACAT complex
Parent terms: is a protein-containing complex; part of Seh1-associated complex
